microRNA set: GCUGGAU
Species: Gallus gallus
Database: miEAA, miRBase Seed family mature

microRNAs (1):
- gga-miR-6611-5p
